# regulation of nitric-oxide synthase activity (GO:0050999)

Organism: Rattus norvegicus
Source: miEAA, GO Annotations indirect mature

microRNAs (1):
rno-miR-203a-3p
